Organism: Saccharomyces cerevisiae S288C
Source: Gene Ontology annotations
Aspect: molecular function
Evidence codes: IBA biological aspect of ancestor; IMP mutant phenotype

Genes annotated directly (1):
- ZRT2: enables, IMP PMID:8798516; IBA

GO term: low-affinity zinc ion transmembrane transporter activity
Enables the transfer of a solute or solutes from one side of a membrane to the other according to the reaction: Zn2+ = Zn2+, probably powered by proton motive force. In low-affinity transport the transporter is able to bind the solute only if it is present at very high concentrations.
Identifier: GO:0000007
Parent terms: is a zinc ion transmembrane transporter activity
